NKX2-5 (NK2 homeobox 5)
Homo sapiens, ChEA3 tissue library, other lower GI

Content: genes co-expressed with the factor in samples of this tissue

Co-expressed genes (300):
RP11-147B8.4, SPATA31E3P, SOD1P1, NPPB, MYH6, TRMT112P4, OR10T1P, RP11-109P14.2, RP11-230C9.1, RP11-554D14.1, IGHV1OR15-3, RP11-164A6.1, CTAG2, CLUHP8, OR5M2P, RP11-168J5.2, RP13-324D24.1, SIGLEC21P, RP11-263F14.3, MAGEB1, IGHV3OR16-15, MTCO1P47, MYBPC3, RPL21P33, WDR95P,
RARRES2P3, MTCO1P23, IGHV1OR21-1, RP11-192C21.3, AE000660.4, IGLV3-9, CTB-147N14.7, CYP2C44, RP11-273P3.1, RP11-556I14.3, USP9YP26, ZCCHC13, ZNF971P, RP11-822P1.1, CTB-60E11.11, AC135999.2, SIGLEC29P, SPATA31D3, RP11-173M1.3, DUX4L17, MRPS11P1, RP11-1281K21.9, IGLVV-66, TUBBP8, CTD-2007F2.1,
PPP1R11P1, LCE2A, ATP5MGP7, RP11-361A23.2, MATN4, NDUFA3P6, PIEZO1P2, TUBB3P1, MYL2, OR6S1, RP4-604G5.3, LCE1A, NMRK2, CST13P, CRYGB, RP3-399J4.1, MTND4P5, RBM22P6, TAAR5, RARRES2P11, TMEM86B, RP11-296L22.7, CT476828.20, RP11-398A8.2, RP11-197P3.1,
SPATA31A6, RP11-59E19.3, MARK2P13, VTI1BP3, MTND2P33, IGLV3-12, HAPLN2, RP11-219G17.6, AC087651.1, RP1-253B10.2, AL132640.1, IGHV4-4, RP11-15D14.2, RP11-713P14.1, MTRNR2L13, TBX10, REXO1L12P, RP11-388E23.3, PPDPFL, AC236040.1, IGLJ6, AF277315.13, AC024060.1, C2orf78, CTC-661I16.2,
RP11-480O10.2, KIF2B, SPRR4, RP11-216M21.9, WFDC5, RP11-295P22.2, RESP18, SPATA31D4, FAM236A, RP11-757F18.3, PGBP, GUCA2B, RP11-375A20.1, CRYBG2, CICP17, RP11-678D18.1, TTLL8, RP11-809N8.5, KLK9, RP11-49P4.7, MTCO2P2, PRSS38, MTCO1P3, CH507-145C22.2, CTD-2275D10.2,
NR0B2, MTCO3P38, RP11-553L6.3, PRAMEF11, AC007908.1, MTCO1P53, WBP2P1, ARL14, SPRR1A, MTCYBP4, MED15P6, IGHV4-55, IGLV2-28, AP000358.5, RP11-578F21.4, RP11-58O3.1, RP11-805L22.1, RP11-393N21.1, GKN1, AC138645.1, BSNDP4, CTD-2616J11.15, DEFT1P, KRT127P, KRTAP12-4,
MTCO1P52, MTCO1P56, MTCYBP15, MTND4LP10, RP11-362I1.2, RP11-5P18.11, RP11-776A13.4, RP4-668E10.2, RP5-901A4.5, RP6-29D12.2, RPL39P31, RP11-960H2.1, CDRT15P5, MTCYBP8, RP11-603B13.1, RP3-406C18.1, RP11-128A6.3, AHCYP3, RP1-31B8.1, RP11-583F24.4, SPRR2C, PHB1P14, SERPINA13P, AC138517.5, ARAFP2,
VN1R8P, RP13-16H11.9, KRTAP19-4, OR4D7P, RP11-21I4.2, TBC1D3P4, PAWRP1, TRIM15, ATP5MC1P7, RP11-927P21.4, RP11-368N21.1, MTCO1P12, RP11-633G11.1, MTCO2P23, RP11-510M2.4, RP11-185H22.1, RP11-629O19.1, CEACAMP8, MTND5P4, SSU72P1, RP11-753E22.3, GLTPD2, DUX4L45, APOOP4, RP11-356C4.6,
RP11-134G8.2, CTD-2353N24.1, ACY3, HMGB1P32, RP11-22N12.2, IGLV5-48, CCDC182, RP1-139D8.6, AP000438.4, CTD-2557P19.4, H2AC1, AC208162.1, AC225828.1, AC254847.1, RP11-417N10.5, CRIP1P1, OR52B3P, OC90, RP11-646D13.1, B3GNT8, VN1R10P, TCAP, CLUHP5, RP11-216P16.7, RP11-263C16.2,
RP11-497K15.1, RP11-401F2.2, LRRC34P1, MB, RP11-629O4.1, RP11-139G7.1, RP1-272E8.2, NEU4, RP11-536C10.10, OR10H3, MROH4P, RPL12P43, ITIH6, RP1-161C16.1, CSRP3, IGHV4OR15-8, OR4C15, ZIC3, RP11-241F15.5, MTND1P28, GNG13, MTND3P25, RILP, MTCO1P45, FAM30C,
RPL7AP69, RP11-507F16.1, UCN, HAPLN4, MTCO1P18, TM4SF4, SNRPEP3, PGAM4P1, SIX6, SPRN, SMIM21, MTRNR2L2, KIR3DL3, AP000351.13, ASPDH, MTCO1P7, IRX1P1, A3GALT2, RP11-655B23.1, IGKV1-37, KRT16P4, HMGN2P32, SRGNP1, COMTD1, RP11-108N13.1,
HTR3D, RP11-379K17.2, MTND2P13, RP11-281P11.1, RP11-321E2.10, INS, TNFRSF12A, KRT74, PPP1R14D, AC009299.4, GGN, SPATA31E2P, WNT8A, RP5-1046G13.2, RP11-179D22.1, KRT18P56, PRKCZ, RP11-326C3.4, RP3-477M7.6, WI2-2334D6.1, C1QTNF12, SLC9A3P2, IFNL2, KRTAP9-4, RP11-111A24.2
